Arginine biosynthesis
Mus musculus, miEAA, KEGG mature

microRNAs (38):
mmu-miR-10a-5p, mmu-miR-10b-5p, mmu-miR-1195, mmu-miR-1199-5p, mmu-miR-127-5p, mmu-miR-129-5p, mmu-miR-146a-5p, mmu-miR-155-5p, mmu-miR-15a-5p, mmu-miR-181a-5p, mmu-miR-1892, mmu-miR-210-3p, mmu-miR-22-3p, mmu-miR-24-3p, mmu-miR-298-5p, mmu-miR-29b-1-5p, mmu-miR-3089-5p, mmu-miR-30e-5p, mmu-miR-3100-5p, mmu-miR-324-3p, mmu-miR-33-3p, mmu-miR-339-5p, mmu-miR-340-5p, mmu-miR-382-3p, mmu-miR-411-3p,
mmu-miR-450b-3p, mmu-miR-450b-5p, mmu-miR-470-5p, mmu-miR-501-3p, mmu-miR-5135, mmu-miR-669b-5p, mmu-miR-676-3p, mmu-miR-706, mmu-miR-709, mmu-miR-758-3p, mmu-miR-7b-5p, mmu-miR-876-5p, mmu-miR-9-5p
